hypandrial hair
Drosophila melanogaster, FlyBase phenotype annotations (phenotypic class, or the anatomical structure affected)

Fine hair on the median gonocoxite. There is a group of these.

Identifier: FBbt:00004473
Parent terms: is a trichome; is a male-specific anatomical entity; part of median gonocoxite

Genes whose perturbation gives this phenotype (1):
- bi (bifid): bi<omb-282> PMID:10446270
